platelet dense tubular network
Homo sapiens, Gene Ontology annotations

A network of membrane-bounded compartments found in blood platelets, where they regulate platelet activation by sequestering or releasing calcium. The dense tubular network exists as thin elongated membranes in resting platelets, and undergoes a major ultrastructural change, to a rounded vesicular form, upon addition of thrombin.

Identifier: GO:0031094
Parent terms: is a intracellular membrane-bounded organelle
Child terms with annotated genes: platelet dense tubular network membrane (9)
Aspect: cellular component
Evidence codes: IDA direct assay

Genes annotated directly (3):
- F2R (coagulation factor II thrombin receptor): located in, IDA PMID:9038223
- ITPR1 (inositol 1,4,5-trisphosphate receptor type 1): located in, IDA PMID:10828023
- SERPINA5 (serpin family A member 5): located in, IDA PMID:9556620

Further genes annotated to more specific terms (8):
ITPR2, IRAG1, DMTN, ATP2A3, ATP2A2, ITPR3, ATP2A1, EHD1
